abnormal protein aggregate center formation
Schizosaccharomyces pombe, PomBase single-locus phenotype annotations

A cellular process phenotype observed in the vegetative growth phase of the life cycle in which protein aggregate center formation is abnormal. Protein aggregate centers are composed of chaperones and misfolded proteins, and are reversibly formed in the nucleus and cytosol to shield thermosensitive proteins from degradation until conditions allow disaggregation and refolding.

Identifier: FYPO:0007298
Synonyms: abnormal PAC formation; abnormal protein aggregate center formation during vegetative growth; abnormal protein aggregate centre formation
Parent terms: is a abnormal cellular component assembly during vegetative growth
Child terms with annotated genes: decreased protein aggregate center formation (6); abolished protein aggregate center formation (1)

Genes whose perturbation gives this phenotype (1):
- rho1 (Rho family GTPase Rho1): rho1-596 (amino_acid_mutation, Not assayed or wild type, microscopy) PMID:41259369

Further genes annotated to more specific terms (7):
ssa2 mas5 zuo1 psi1 sks2 scj1 hsp104
